# MHC class II protein complex binding (GO:0023026)

Organism: Homo sapiens
Source: miEAA, GO Annotations indirect mature

microRNAs (595):
hsa-let-7a-5p, hsa-let-7b-5p, hsa-let-7e-5p, hsa-miR-100-5p, hsa-miR-101-3p, hsa-miR-105-5p, hsa-miR-106a-3p, hsa-miR-106a-5p, hsa-miR-106b-5p, hsa-miR-10a-5p, hsa-miR-10b-3p, hsa-miR-1205, hsa-miR-122-5p, hsa-miR-1224-5p, hsa-miR-1226-3p, hsa-miR-122b-5p, hsa-miR-1233-5p, hsa-miR-1238-5p, hsa-miR-124-3p, hsa-miR-124-5p, hsa-miR-1244, hsa-miR-1249-5p, hsa-miR-1250-3p, hsa-miR-1253, hsa-miR-125b-5p,
hsa-miR-1260a, hsa-miR-1260b, hsa-miR-1265, hsa-miR-1266-3p, hsa-miR-1275, hsa-miR-1277-5p, hsa-miR-1278, hsa-miR-128-3p, hsa-miR-1285-3p, hsa-miR-1286, hsa-miR-1296-3p, hsa-miR-1297, hsa-miR-1301-3p, hsa-miR-1302, hsa-miR-1304-5p, hsa-miR-130a-3p, hsa-miR-130b-3p, hsa-miR-130b-5p, hsa-miR-1323, hsa-miR-133a-3p, hsa-miR-133b, hsa-miR-1343-5p, hsa-miR-136-5p, hsa-miR-139-3p, hsa-miR-139-5p,
hsa-miR-141-5p, hsa-miR-142-3p, hsa-miR-142-5p, hsa-miR-146a-3p, hsa-miR-147a, hsa-miR-148a-3p, hsa-miR-148a-5p, hsa-miR-148b-3p, hsa-miR-149-5p, hsa-miR-151a-5p, hsa-miR-152-3p, hsa-miR-152-5p, hsa-miR-153-5p, hsa-miR-155-5p, hsa-miR-1587, hsa-miR-15a-5p, hsa-miR-15b-5p, hsa-miR-16-2-3p, hsa-miR-16-5p, hsa-miR-17-3p, hsa-miR-17-5p, hsa-miR-181a-5p, hsa-miR-181d-5p, hsa-miR-182-3p, hsa-miR-183-5p,
hsa-miR-184, hsa-miR-185-3p, hsa-miR-185-5p, hsa-miR-186-5p, hsa-miR-188-3p, hsa-miR-18a-3p, hsa-miR-1909-3p, hsa-miR-190a-3p, hsa-miR-1914-3p, hsa-miR-1914-5p, hsa-miR-192-5p, hsa-miR-193b-3p, hsa-miR-194-3p, hsa-miR-195-3p, hsa-miR-195-5p, hsa-miR-199a-3p, hsa-miR-199b-3p, hsa-miR-19a-3p, hsa-miR-19b-3p, hsa-miR-200c-5p, hsa-miR-203a-5p, hsa-miR-203b-3p, hsa-miR-204-5p, hsa-miR-205-5p, hsa-miR-2053,
hsa-miR-20a-5p, hsa-miR-20b-5p, hsa-miR-211-5p, hsa-miR-2113, hsa-miR-2115-3p, hsa-miR-214-3p, hsa-miR-216a-3p, hsa-miR-218-5p, hsa-miR-219a-2-3p, hsa-miR-22-5p, hsa-miR-221-3p, hsa-miR-222-3p, hsa-miR-224-5p, hsa-miR-23a-3p, hsa-miR-25-3p, hsa-miR-26a-5p, hsa-miR-26b-5p, hsa-miR-27a-3p, hsa-miR-27b-3p, hsa-miR-296-3p, hsa-miR-301a-3p, hsa-miR-301a-5p, hsa-miR-301b-3p, hsa-miR-301b-5p, hsa-miR-302a-5p,
hsa-miR-3064-3p, hsa-miR-3065-3p, hsa-miR-30a-3p, hsa-miR-30a-5p, hsa-miR-30c-1-3p, hsa-miR-30c-2-3p, hsa-miR-30c-5p, hsa-miR-30e-3p, hsa-miR-30e-5p, hsa-miR-31-5p, hsa-miR-3116, hsa-miR-3117-5p, hsa-miR-3125, hsa-miR-3127-3p, hsa-miR-3129-5p, hsa-miR-3133, hsa-miR-3135b, hsa-miR-3144-5p, hsa-miR-3148, hsa-miR-3152-3p, hsa-miR-3156-3p, hsa-miR-3158-3p, hsa-miR-3173-3p, hsa-miR-3176, hsa-miR-3179,
hsa-miR-3184-5p, hsa-miR-3187-3p, hsa-miR-3187-5p, hsa-miR-3190-3p, hsa-miR-3191-3p, hsa-miR-3191-5p, hsa-miR-32-3p, hsa-miR-3202, hsa-miR-320a-3p, hsa-miR-323a-5p, hsa-miR-324-3p, hsa-miR-326, hsa-miR-328-3p, hsa-miR-329-5p, hsa-miR-330-3p, hsa-miR-330-5p, hsa-miR-331-3p, hsa-miR-335-3p, hsa-miR-335-5p, hsa-miR-338-3p, hsa-miR-338-5p, hsa-miR-33a-3p, hsa-miR-33a-5p, hsa-miR-340-5p, hsa-miR-34c-5p,
hsa-miR-3609, hsa-miR-361-5p, hsa-miR-3619-5p, hsa-miR-362-5p, hsa-miR-3620-5p, hsa-miR-363-5p, hsa-miR-3652, hsa-miR-3659, hsa-miR-365a-3p, hsa-miR-365b-3p, hsa-miR-3662, hsa-miR-3666, hsa-miR-3667-3p, hsa-miR-3671, hsa-miR-3674, hsa-miR-3675-5p, hsa-miR-3681-3p, hsa-miR-3689d, hsa-miR-369-3p, hsa-miR-369-5p, hsa-miR-3692-3p, hsa-miR-370-3p, hsa-miR-371a-5p, hsa-miR-374a-3p, hsa-miR-375-3p,
hsa-miR-378a-3p, hsa-miR-378g, hsa-miR-379-3p, hsa-miR-380-3p, hsa-miR-383-3p, hsa-miR-3909, hsa-miR-3911, hsa-miR-3915, hsa-miR-3916, hsa-miR-3921, hsa-miR-3922-3p, hsa-miR-3928-3p, hsa-miR-3937, hsa-miR-3943, hsa-miR-3945, hsa-miR-3973, hsa-miR-3977, hsa-miR-3978, hsa-miR-409-3p, hsa-miR-411-3p, hsa-miR-421, hsa-miR-423-3p, hsa-miR-423-5p, hsa-miR-424-5p, hsa-miR-425-5p,
hsa-miR-4251, hsa-miR-4253, hsa-miR-4254, hsa-miR-4257, hsa-miR-4263, hsa-miR-4264, hsa-miR-4271, hsa-miR-4272, hsa-miR-4276, hsa-miR-4283, hsa-miR-4295, hsa-miR-4298, hsa-miR-4300, hsa-miR-4301, hsa-miR-4306, hsa-miR-4307, hsa-miR-432-3p, hsa-miR-4329, hsa-miR-4428, hsa-miR-4430, hsa-miR-4433b-3p, hsa-miR-4434, hsa-miR-4436a, hsa-miR-4436b-5p, hsa-miR-4445-5p,
hsa-miR-4446-3p, hsa-miR-4447, hsa-miR-4453, hsa-miR-4464, hsa-miR-4465, hsa-miR-4468, hsa-miR-4470, hsa-miR-4472, hsa-miR-448, hsa-miR-4481, hsa-miR-4486, hsa-miR-4489, hsa-miR-4492, hsa-miR-4493, hsa-miR-4495, hsa-miR-4496, hsa-miR-4498, hsa-miR-4505, hsa-miR-450b-3p, hsa-miR-4511, hsa-miR-4516, hsa-miR-4524a-3p, hsa-miR-4524a-5p, hsa-miR-4524b-5p, hsa-miR-4525,
hsa-miR-4530, hsa-miR-4531, hsa-miR-4533, hsa-miR-4534, hsa-miR-4538, hsa-miR-454-3p, hsa-miR-4540, hsa-miR-455-3p, hsa-miR-4641, hsa-miR-4644, hsa-miR-4645-5p, hsa-miR-4648, hsa-miR-4650-5p, hsa-miR-4651, hsa-miR-4652-5p, hsa-miR-4653-5p, hsa-miR-4656, hsa-miR-4665-5p, hsa-miR-4668-5p, hsa-miR-4670-3p, hsa-miR-4672, hsa-miR-4673, hsa-miR-4675, hsa-miR-4677-3p, hsa-miR-4679,
hsa-miR-4688, hsa-miR-4689, hsa-miR-4691-3p, hsa-miR-4694-3p, hsa-miR-4695-5p, hsa-miR-4703-3p, hsa-miR-4711-3p, hsa-miR-4713-3p, hsa-miR-4716-3p, hsa-miR-4722-5p, hsa-miR-4723-5p, hsa-miR-4724-5p, hsa-miR-4725-3p, hsa-miR-4727-3p, hsa-miR-4731-3p, hsa-miR-4731-5p, hsa-miR-4732-5p, hsa-miR-4741, hsa-miR-4745-5p, hsa-miR-4747-5p, hsa-miR-4748, hsa-miR-4751, hsa-miR-4755-5p, hsa-miR-4758-5p, hsa-miR-4768-3p,
hsa-miR-4768-5p, hsa-miR-4775, hsa-miR-4779, hsa-miR-4786-3p, hsa-miR-4786-5p, hsa-miR-4789-5p, hsa-miR-4796-3p, hsa-miR-4797-3p, hsa-miR-4801, hsa-miR-4802-3p, hsa-miR-4804-3p, hsa-miR-484, hsa-miR-485-5p, hsa-miR-491-3p, hsa-miR-491-5p, hsa-miR-495-3p, hsa-miR-497-3p, hsa-miR-497-5p, hsa-miR-499b-5p, hsa-miR-5000-3p, hsa-miR-5001-5p, hsa-miR-5002-5p, hsa-miR-5003-5p, hsa-miR-5004-5p, hsa-miR-5006-3p,
hsa-miR-500b-5p, hsa-miR-501-3p, hsa-miR-501-5p, hsa-miR-5010-3p, hsa-miR-5010-5p, hsa-miR-502-3p, hsa-miR-502-5p, hsa-miR-503-5p, hsa-miR-504-3p, hsa-miR-505-5p, hsa-miR-5087, hsa-miR-5088-5p, hsa-miR-5089-3p, hsa-miR-513b-3p, hsa-miR-5189-5p, hsa-miR-5190, hsa-miR-5192, hsa-miR-5194, hsa-miR-5196-5p, hsa-miR-5197-5p, hsa-miR-519a-3p, hsa-miR-519b-3p, hsa-miR-519c-3p, hsa-miR-519d-3p, hsa-miR-520g-3p,
hsa-miR-520h, hsa-miR-526b-3p, hsa-miR-526b-5p, hsa-miR-548a-5p, hsa-miR-548ab, hsa-miR-548ad-5p, hsa-miR-548ae-5p, hsa-miR-548ag, hsa-miR-548ah-5p, hsa-miR-548ai, hsa-miR-548ak, hsa-miR-548am-5p, hsa-miR-548ap-5p, hsa-miR-548aq-5p, hsa-miR-548ar-5p, hsa-miR-548as-5p, hsa-miR-548au-5p, hsa-miR-548av-5p, hsa-miR-548ay-5p, hsa-miR-548az-5p, hsa-miR-548b-3p, hsa-miR-548b-5p, hsa-miR-548ba, hsa-miR-548bb-5p, hsa-miR-548c-3p,
hsa-miR-548c-5p, hsa-miR-548d-5p, hsa-miR-548h-5p, hsa-miR-548i, hsa-miR-548j-5p, hsa-miR-548k, hsa-miR-548l, hsa-miR-548n, hsa-miR-548o-5p, hsa-miR-548t-5p, hsa-miR-548w, hsa-miR-548y, hsa-miR-550a-3p, hsa-miR-552-3p, hsa-miR-5579-3p, hsa-miR-5581-3p, hsa-miR-5584-3p, hsa-miR-559, hsa-miR-5590-3p, hsa-miR-5590-5p, hsa-miR-5591-5p, hsa-miR-568, hsa-miR-5688, hsa-miR-569, hsa-miR-5692a,
hsa-miR-5693, hsa-miR-5694, hsa-miR-5696, hsa-miR-5697, hsa-miR-5698, hsa-miR-570-5p, hsa-miR-5702, hsa-miR-5703, hsa-miR-576-5p, hsa-miR-5787, hsa-miR-579-3p, hsa-miR-580-3p, hsa-miR-582-5p, hsa-miR-587, hsa-miR-589-5p, hsa-miR-595, hsa-miR-597-3p, hsa-miR-600, hsa-miR-605-3p, hsa-miR-607, hsa-miR-6074, hsa-miR-6079, hsa-miR-608, hsa-miR-6085, hsa-miR-6090,
hsa-miR-612, hsa-miR-6124, hsa-miR-6126, hsa-miR-615-3p, hsa-miR-616-3p, hsa-miR-623, hsa-miR-625-3p, hsa-miR-625-5p, hsa-miR-626, hsa-miR-627-3p, hsa-miR-634, hsa-miR-637, hsa-miR-638, hsa-miR-644a, hsa-miR-646, hsa-miR-6499-3p, hsa-miR-6504-3p, hsa-miR-6509-3p, hsa-miR-6509-5p, hsa-miR-6510-5p, hsa-miR-6515-5p, hsa-miR-653-5p, hsa-miR-656-3p, hsa-miR-664b-3p, hsa-miR-665,
hsa-miR-6716-5p, hsa-miR-6722-3p, hsa-miR-6726-5p, hsa-miR-6730-5p, hsa-miR-6731-5p, hsa-miR-6732-5p, hsa-miR-6734-3p, hsa-miR-6734-5p, hsa-miR-6738-5p, hsa-miR-6743-5p, hsa-miR-6745, hsa-miR-6752-5p, hsa-miR-6755-3p, hsa-miR-6756-3p, hsa-miR-6756-5p, hsa-miR-6758-5p, hsa-miR-6761-5p, hsa-miR-6766-5p, hsa-miR-6768-5p, hsa-miR-6770-5p, hsa-miR-6778-5p, hsa-miR-6780a-3p, hsa-miR-6780b-5p, hsa-miR-6783-5p, hsa-miR-6784-5p,
hsa-miR-6787-3p, hsa-miR-6788-5p, hsa-miR-6792-5p, hsa-miR-6794-5p, hsa-miR-6797-5p, hsa-miR-6798-3p, hsa-miR-6798-5p, hsa-miR-6801-3p, hsa-miR-6804-5p, hsa-miR-6806-5p, hsa-miR-6809-3p, hsa-miR-6810-3p, hsa-miR-6810-5p, hsa-miR-6813-5p, hsa-miR-6822-3p, hsa-miR-6825-5p, hsa-miR-6826-3p, hsa-miR-6827-5p, hsa-miR-6829-5p, hsa-miR-6832-3p, hsa-miR-6832-5p, hsa-miR-6833-3p, hsa-miR-6833-5p, hsa-miR-6838-3p, hsa-miR-6838-5p,
hsa-miR-6840-3p, hsa-miR-6842-5p, hsa-miR-6846-3p, hsa-miR-6847-5p, hsa-miR-6851-5p, hsa-miR-6852-3p, hsa-miR-6856-5p, hsa-miR-6858-5p, hsa-miR-6859-3p, hsa-miR-6859-5p, hsa-miR-6860, hsa-miR-6862-5p, hsa-miR-6864-5p, hsa-miR-6868-3p, hsa-miR-6870-5p, hsa-miR-6872-3p, hsa-miR-6873-5p, hsa-miR-6875-3p, hsa-miR-6876-3p, hsa-miR-6878-5p, hsa-miR-6880-5p, hsa-miR-6884-5p, hsa-miR-6891-5p, hsa-miR-6893-3p, hsa-miR-6894-5p,
hsa-miR-7-1-3p, hsa-miR-7-2-3p, hsa-miR-7-5p, hsa-miR-7106-5p, hsa-miR-7110-5p, hsa-miR-7111-5p, hsa-miR-7154-3p, hsa-miR-7158-3p, hsa-miR-7160-5p, hsa-miR-760, hsa-miR-761, hsa-miR-762, hsa-miR-764, hsa-miR-765, hsa-miR-766-3p, hsa-miR-766-5p, hsa-miR-769-3p, hsa-miR-769-5p, hsa-miR-7704, hsa-miR-7843-3p, hsa-miR-7844-5p, hsa-miR-7847-3p, hsa-miR-7853-5p, hsa-miR-802, hsa-miR-8054,
hsa-miR-8068, hsa-miR-8070, hsa-miR-8077, hsa-miR-8080, hsa-miR-8085, hsa-miR-873-5p, hsa-miR-876-3p, hsa-miR-877-3p, hsa-miR-877-5p, hsa-miR-888-5p, hsa-miR-889-3p, hsa-miR-920, hsa-miR-92a-2-5p, hsa-miR-92a-3p, hsa-miR-92b-3p, hsa-miR-93-3p, hsa-miR-93-5p, hsa-miR-935, hsa-miR-939-5p, hsa-miR-96-3p
